Organism: Gallus gallus
Source: Gene Ontology annotations
Aspect: cellular component
Evidence codes: IDA direct assay; IEA electronic annotation

Genes annotated directly (2):
- ATP1A1 (ATPase Na+/K+ transporting subunit alpha 1): located in, IDA (part of duct of epididymis) PMID:16516416
- KCNQ1 (potassium voltage-gated channel subfamily Q member 1): is active in, IEA

GO term: basolateral part of cell
The region of a cell situated by the cell sides which interface adjacent cells and near the base. Often used in reference to animal polarized epithelial cells.
Identifier: GO:1990794
Parent terms: is a cellular anatomical structure; part of basal part of cell; part of lateral part of cell
